Organism: Xenopus tropicalis
Source: Gene Ontology annotations
Aspect: cellular component
Evidence codes: IBA biological aspect of ancestor; IEA electronic annotation

Genes annotated directly (2):
- eps15 (epidermal growth factor receptor pathway substrate 15): part of, IBA
- eps15l1 (epidermal growth factor receptor pathway substrate 15-like 1): part of, IBA

Genes annotated directly: part of, IEA (4):
clta, cltb, cltc, cltcl1

Further genes annotated to more specific terms (7):
- ap2a1 (adaptor related protein complex 2 subunit alpha 1)
- ap2a2 (adaptor related protein complex 2 subunit alpha 2)
- ap2b1 (adaptor related protein complex 2 subunit beta 1)
- ap2m1 (adaptor related protein complex 2 subunit mu 1)
- ap2s1 (adaptor related protein complex 2 subunit sigma 1)
- slc18a3 (solute carrier family 18 (vesicular acetylcholine transporter), member 3)
- ston1 (stonin 1)

GO term: clathrin coat of coated pit
The coat found on coated pits and the coated vesicles derived from coated pits; comprises clathrin and the AP-2 adaptor complex.
Identifier: GO:0030132
Parent terms: is a clathrin coat; is a plasma membrane protein complex; part of clathrin-coated pit
Child terms with annotated genes: AP-2 adaptor complex (7)
